quinate 3-dehydrogenase (NAD+) activity
Escherichia coli K-12, Gene Ontology annotations

Catalysis of the reaction: (-)-quinate + NAD+ = (-)-3-dehydroquinate + NADH + H+.

Identifier: GO:0030266
Synonyms: quinate:NAD 3-oxidoreductase activity; quinate:NAD(+) 3-oxidoreductase activity
Parent terms: is a oxidoreductase activity, acting on the CH-OH group of donors, NAD or NADP as acceptor
Aspect: molecular function
Evidence codes: EXP inferred from experiment; IDA direct assay; IEA electronic annotation

Genes annotated directly (1):
- ydiB (quinate/shikimate dehydrogenase): enables, EXP PMID:12637497; IDA PMID:15596430; IEA
